microRNA set: ribonucleoprotein complex (GO:1990904) (part 2 of 2)
Species: Homo sapiens
Database: miEAA, GO Annotations indirect mature

microRNAs, continued:
hsa-miR-4724-5p, hsa-miR-4725-3p, hsa-miR-4726-3p, hsa-miR-4726-5p, hsa-miR-4727-5p, hsa-miR-4728-3p, hsa-miR-4728-5p, hsa-miR-4729, hsa-miR-4731-5p, hsa-miR-4733-3p, hsa-miR-4733-5p, hsa-miR-4735-5p, hsa-miR-4736, hsa-miR-4738-5p, hsa-miR-4739, hsa-miR-4740-5p, hsa-miR-4741, hsa-miR-4742-3p, hsa-miR-4742-5p, hsa-miR-4743-3p, hsa-miR-4743-5p, hsa-miR-4744, hsa-miR-4745-3p, hsa-miR-4745-5p, hsa-miR-4746-5p,
hsa-miR-4747-3p, hsa-miR-4747-5p, hsa-miR-4748, hsa-miR-4750-3p, hsa-miR-4753-3p, hsa-miR-4755-3p, hsa-miR-4755-5p, hsa-miR-4756-3p, hsa-miR-4756-5p, hsa-miR-4757-5p, hsa-miR-4758-3p, hsa-miR-4759, hsa-miR-4760-5p, hsa-miR-4761-3p, hsa-miR-4762-5p, hsa-miR-4763-3p, hsa-miR-4763-5p, hsa-miR-4766-3p, hsa-miR-4766-5p, hsa-miR-4768-3p, hsa-miR-4768-5p, hsa-miR-4769-3p, hsa-miR-4769-5p, hsa-miR-4770, hsa-miR-4772-3p,
hsa-miR-4772-5p, hsa-miR-4773, hsa-miR-4774-3p, hsa-miR-4774-5p, hsa-miR-4775, hsa-miR-4776-5p, hsa-miR-4777-3p, hsa-miR-4777-5p, hsa-miR-4778-3p, hsa-miR-4778-5p, hsa-miR-4779, hsa-miR-4780, hsa-miR-4782-5p, hsa-miR-4784, hsa-miR-4785, hsa-miR-4786-3p, hsa-miR-4786-5p, hsa-miR-4789-3p, hsa-miR-4789-5p, hsa-miR-4791, hsa-miR-4793-3p, hsa-miR-4794, hsa-miR-4795-3p, hsa-miR-4796-3p, hsa-miR-4797-3p,
hsa-miR-4797-5p, hsa-miR-4798-3p, hsa-miR-4799-3p, hsa-miR-4799-5p, hsa-miR-4802-3p, hsa-miR-4802-5p, hsa-miR-4803, hsa-miR-4804-3p, hsa-miR-483-3p, hsa-miR-483-5p, hsa-miR-484, hsa-miR-485-3p, hsa-miR-485-5p, hsa-miR-486-5p, hsa-miR-487a-3p, hsa-miR-488-3p, hsa-miR-488-5p, hsa-miR-490-3p, hsa-miR-490-5p, hsa-miR-491-3p, hsa-miR-491-5p, hsa-miR-492, hsa-miR-493-3p, hsa-miR-493-5p, hsa-miR-494-3p,
hsa-miR-494-5p, hsa-miR-495-3p, hsa-miR-495-5p, hsa-miR-496, hsa-miR-497-5p, hsa-miR-498-5p, hsa-miR-4999-5p, hsa-miR-499a-5p, hsa-miR-5002-5p, hsa-miR-5003-3p, hsa-miR-5003-5p, hsa-miR-5006-3p, hsa-miR-5007-3p, hsa-miR-5007-5p, hsa-miR-5008-3p, hsa-miR-500a-5p, hsa-miR-500b-3p, hsa-miR-501-3p, hsa-miR-501-5p, hsa-miR-5010-3p, hsa-miR-5010-5p, hsa-miR-5011-3p, hsa-miR-5011-5p, hsa-miR-502-3p, hsa-miR-502-5p,
hsa-miR-503-5p, hsa-miR-504-3p, hsa-miR-504-5p, hsa-miR-505-3p, hsa-miR-505-5p, hsa-miR-506-3p, hsa-miR-506-5p, hsa-miR-507, hsa-miR-508-5p, hsa-miR-5087, hsa-miR-5088-3p, hsa-miR-5089-3p, hsa-miR-5089-5p, hsa-miR-509-3-5p, hsa-miR-509-3p, hsa-miR-509-5p, hsa-miR-5092, hsa-miR-5093, hsa-miR-5094, hsa-miR-510-3p, hsa-miR-510-5p, hsa-miR-5100, hsa-miR-511-5p, hsa-miR-512-3p, hsa-miR-512-5p,
hsa-miR-513a-5p, hsa-miR-513b-5p, hsa-miR-513c-5p, hsa-miR-514a-3p, hsa-miR-514a-5p, hsa-miR-514b-3p, hsa-miR-514b-5p, hsa-miR-515-5p, hsa-miR-516a-3p, hsa-miR-516b-3p, hsa-miR-516b-5p, hsa-miR-517-5p, hsa-miR-517a-3p, hsa-miR-517b-3p, hsa-miR-517c-3p, hsa-miR-5186, hsa-miR-5187-5p, hsa-miR-5189-5p, hsa-miR-518a-5p, hsa-miR-518c-5p, hsa-miR-518d-5p, hsa-miR-518e-5p, hsa-miR-518f-5p, hsa-miR-5190, hsa-miR-5193,
hsa-miR-5194, hsa-miR-5195-3p, hsa-miR-5195-5p, hsa-miR-5196-5p, hsa-miR-5197-3p, hsa-miR-5197-5p, hsa-miR-519a-3p, hsa-miR-519a-5p, hsa-miR-519b-3p, hsa-miR-519b-5p, hsa-miR-519c-3p, hsa-miR-519c-5p, hsa-miR-519d-3p, hsa-miR-519d-5p, hsa-miR-519e-5p, hsa-miR-520a-3p, hsa-miR-520a-5p, hsa-miR-520b-3p, hsa-miR-520c-3p, hsa-miR-520c-5p, hsa-miR-520d-3p, hsa-miR-520d-5p, hsa-miR-520e-3p, hsa-miR-520f-3p, hsa-miR-520g-3p,
hsa-miR-520h, hsa-miR-522-3p, hsa-miR-522-5p, hsa-miR-523-5p, hsa-miR-524-3p, hsa-miR-524-5p, hsa-miR-525-3p, hsa-miR-525-5p, hsa-miR-526a-5p, hsa-miR-526b-3p, hsa-miR-526b-5p, hsa-miR-527, hsa-miR-532-3p, hsa-miR-539-3p, hsa-miR-539-5p, hsa-miR-541-3p, hsa-miR-541-5p, hsa-miR-542-3p, hsa-miR-542-5p, hsa-miR-544a, hsa-miR-544b, hsa-miR-545-3p, hsa-miR-545-5p, hsa-miR-548a-3p, hsa-miR-548a-5p,
hsa-miR-548aa, hsa-miR-548ab, hsa-miR-548ac, hsa-miR-548ad-5p, hsa-miR-548ae-3p, hsa-miR-548ae-5p, hsa-miR-548ag, hsa-miR-548ah-3p, hsa-miR-548ah-5p, hsa-miR-548ai, hsa-miR-548aj-3p, hsa-miR-548aj-5p, hsa-miR-548ak, hsa-miR-548am-3p, hsa-miR-548am-5p, hsa-miR-548an, hsa-miR-548ao-3p, hsa-miR-548ao-5p, hsa-miR-548ap-3p, hsa-miR-548ap-5p, hsa-miR-548aq-3p, hsa-miR-548aq-5p, hsa-miR-548ar-3p, hsa-miR-548ar-5p, hsa-miR-548as-3p,
hsa-miR-548as-5p, hsa-miR-548at-3p, hsa-miR-548at-5p, hsa-miR-548au-3p, hsa-miR-548au-5p, hsa-miR-548av-3p, hsa-miR-548av-5p, hsa-miR-548aw, hsa-miR-548ax, hsa-miR-548ay-3p, hsa-miR-548ay-5p, hsa-miR-548az-3p, hsa-miR-548az-5p, hsa-miR-548b-3p, hsa-miR-548b-5p, hsa-miR-548ba, hsa-miR-548bb-3p, hsa-miR-548bb-5p, hsa-miR-548c-3p, hsa-miR-548c-5p, hsa-miR-548d-3p, hsa-miR-548d-5p, hsa-miR-548e-3p, hsa-miR-548e-5p, hsa-miR-548f-3p,
hsa-miR-548f-5p, hsa-miR-548g-3p, hsa-miR-548g-5p, hsa-miR-548h-3p, hsa-miR-548h-5p, hsa-miR-548i, hsa-miR-548j-3p, hsa-miR-548j-5p, hsa-miR-548k, hsa-miR-548l, hsa-miR-548m, hsa-miR-548n, hsa-miR-548o-3p, hsa-miR-548o-5p, hsa-miR-548p, hsa-miR-548q, hsa-miR-548s, hsa-miR-548t-3p, hsa-miR-548t-5p, hsa-miR-548u, hsa-miR-548v, hsa-miR-548w, hsa-miR-548x-3p, hsa-miR-548x-5p, hsa-miR-548y,
hsa-miR-548z, hsa-miR-550a-3-5p, hsa-miR-550a-3p, hsa-miR-550a-5p, hsa-miR-550b-2-5p, hsa-miR-551b-5p, hsa-miR-552-3p, hsa-miR-552-5p, hsa-miR-556-3p, hsa-miR-556-5p, hsa-miR-557, hsa-miR-5571-5p, hsa-miR-5572, hsa-miR-558, hsa-miR-5581-5p, hsa-miR-5582-3p, hsa-miR-5582-5p, hsa-miR-5584-5p, hsa-miR-5585-5p, hsa-miR-5587-5p, hsa-miR-5588-3p, hsa-miR-5588-5p, hsa-miR-5589-5p, hsa-miR-559, hsa-miR-5590-3p,
hsa-miR-5591-3p, hsa-miR-5591-5p, hsa-miR-561-3p, hsa-miR-562, hsa-miR-563, hsa-miR-5680, hsa-miR-5681a, hsa-miR-5681b, hsa-miR-5682, hsa-miR-5683, hsa-miR-5685, hsa-miR-5688, hsa-miR-5689, hsa-miR-569, hsa-miR-5690, hsa-miR-5691, hsa-miR-5692a, hsa-miR-5692b, hsa-miR-5692c, hsa-miR-5693, hsa-miR-5695, hsa-miR-5696, hsa-miR-5697, hsa-miR-5698, hsa-miR-5699-3p,
hsa-miR-5699-5p, hsa-miR-570-3p, hsa-miR-570-5p, hsa-miR-5700, hsa-miR-5702, hsa-miR-5703, hsa-miR-5706, hsa-miR-571, hsa-miR-573, hsa-miR-576-5p, hsa-miR-577, hsa-miR-578, hsa-miR-5787, hsa-miR-579-3p, hsa-miR-580-3p, hsa-miR-580-5p, hsa-miR-581, hsa-miR-582-5p, hsa-miR-583, hsa-miR-584-3p, hsa-miR-584-5p, hsa-miR-585-5p, hsa-miR-586, hsa-miR-587, hsa-miR-588,
hsa-miR-589-3p, hsa-miR-590-3p, hsa-miR-590-5p, hsa-miR-592, hsa-miR-593-3p, hsa-miR-593-5p, hsa-miR-595, hsa-miR-597-3p, hsa-miR-598-3p, hsa-miR-600, hsa-miR-601, hsa-miR-602, hsa-miR-603, hsa-miR-604, hsa-miR-605-3p, hsa-miR-605-5p, hsa-miR-6069, hsa-miR-607, hsa-miR-6071, hsa-miR-6073, hsa-miR-6074, hsa-miR-6075, hsa-miR-6076, hsa-miR-6077, hsa-miR-6079,
hsa-miR-608, hsa-miR-6080, hsa-miR-6083, hsa-miR-6086, hsa-miR-6088, hsa-miR-6089, hsa-miR-609, hsa-miR-6090, hsa-miR-612, hsa-miR-6124, hsa-miR-6125, hsa-miR-6126, hsa-miR-6127, hsa-miR-6128, hsa-miR-6129, hsa-miR-613, hsa-miR-6130, hsa-miR-6131, hsa-miR-6132, hsa-miR-6133, hsa-miR-6134, hsa-miR-615-3p, hsa-miR-615-5p, hsa-miR-616-5p, hsa-miR-6165,
hsa-miR-617, hsa-miR-619-5p, hsa-miR-620, hsa-miR-621, hsa-miR-622, hsa-miR-623, hsa-miR-624-3p, hsa-miR-625-3p, hsa-miR-625-5p, hsa-miR-626, hsa-miR-627-3p, hsa-miR-627-5p, hsa-miR-628-3p, hsa-miR-629-3p, hsa-miR-630, hsa-miR-631, hsa-miR-632, hsa-miR-635, hsa-miR-636, hsa-miR-637, hsa-miR-640, hsa-miR-642a-3p, hsa-miR-642a-5p, hsa-miR-642b-3p, hsa-miR-642b-5p,
hsa-miR-644a, hsa-miR-645, hsa-miR-646, hsa-miR-647, hsa-miR-649, hsa-miR-6499-3p, hsa-miR-6499-5p, hsa-miR-650, hsa-miR-6500-3p, hsa-miR-6501-3p, hsa-miR-6501-5p, hsa-miR-6502-5p, hsa-miR-6504-3p, hsa-miR-6504-5p, hsa-miR-6505-3p, hsa-miR-6505-5p, hsa-miR-6506-5p, hsa-miR-6507-3p, hsa-miR-6507-5p, hsa-miR-6508-3p, hsa-miR-6508-5p, hsa-miR-6509-3p, hsa-miR-6509-5p, hsa-miR-651-3p, hsa-miR-6510-3p,
hsa-miR-6510-5p, hsa-miR-6511a-3p, hsa-miR-6511a-5p, hsa-miR-6511b-3p, hsa-miR-6511b-5p, hsa-miR-6512-3p, hsa-miR-6512-5p, hsa-miR-6513-3p, hsa-miR-6513-5p, hsa-miR-6514-3p, hsa-miR-6515-3p, hsa-miR-6516-3p, hsa-miR-6516-5p, hsa-miR-652-3p, hsa-miR-652-5p, hsa-miR-654-3p, hsa-miR-654-5p, hsa-miR-655-3p, hsa-miR-655-5p, hsa-miR-656-3p, hsa-miR-656-5p, hsa-miR-657, hsa-miR-658, hsa-miR-660-5p, hsa-miR-661,
hsa-miR-663b, hsa-miR-664a-3p, hsa-miR-664a-5p, hsa-miR-664b-3p, hsa-miR-665, hsa-miR-668-3p, hsa-miR-670-3p, hsa-miR-670-5p, hsa-miR-671-5p, hsa-miR-6716-5p, hsa-miR-6717-5p, hsa-miR-6719-3p, hsa-miR-6720-3p, hsa-miR-6720-5p, hsa-miR-6721-5p, hsa-miR-6722-3p, hsa-miR-6726-5p, hsa-miR-6727-3p, hsa-miR-6728-5p, hsa-miR-6729-3p, hsa-miR-6729-5p, hsa-miR-6730-3p, hsa-miR-6730-5p, hsa-miR-6731-3p, hsa-miR-6731-5p,
hsa-miR-6732-3p, hsa-miR-6732-5p, hsa-miR-6733-5p, hsa-miR-6734-3p, hsa-miR-6734-5p, hsa-miR-6735-3p, hsa-miR-6735-5p, hsa-miR-6736-3p, hsa-miR-6736-5p, hsa-miR-6737-3p, hsa-miR-6737-5p, hsa-miR-6738-3p, hsa-miR-6738-5p, hsa-miR-6739-5p, hsa-miR-6740-3p, hsa-miR-6741-3p, hsa-miR-6741-5p, hsa-miR-6742-3p, hsa-miR-6742-5p, hsa-miR-6744-3p, hsa-miR-6744-5p, hsa-miR-6745, hsa-miR-6746-5p, hsa-miR-6747-3p, hsa-miR-6747-5p,
hsa-miR-6748-5p, hsa-miR-6750-3p, hsa-miR-6750-5p, hsa-miR-6751-3p, hsa-miR-6751-5p, hsa-miR-6752-3p, hsa-miR-6752-5p, hsa-miR-6754-3p, hsa-miR-6754-5p, hsa-miR-6755-3p, hsa-miR-6756-3p, hsa-miR-6756-5p, hsa-miR-6757-3p, hsa-miR-6758-3p, hsa-miR-6758-5p, hsa-miR-6759-5p, hsa-miR-6760-5p, hsa-miR-6762-3p, hsa-miR-6762-5p, hsa-miR-6763-5p, hsa-miR-6764-3p, hsa-miR-6764-5p, hsa-miR-6765-3p, hsa-miR-6765-5p, hsa-miR-6766-5p,
hsa-miR-6769a-5p, hsa-miR-6769b-3p, hsa-miR-6769b-5p, hsa-miR-6770-5p, hsa-miR-6771-3p, hsa-miR-6771-5p, hsa-miR-6772-5p, hsa-miR-6773-3p, hsa-miR-6774-5p, hsa-miR-6775-3p, hsa-miR-6776-5p, hsa-miR-6777-3p, hsa-miR-6777-5p, hsa-miR-6778-3p, hsa-miR-6778-5p, hsa-miR-6779-3p, hsa-miR-6779-5p, hsa-miR-6780a-3p, hsa-miR-6780a-5p, hsa-miR-6780b-3p, hsa-miR-6780b-5p, hsa-miR-6781-3p, hsa-miR-6781-5p, hsa-miR-6782-3p, hsa-miR-6782-5p,
hsa-miR-6783-3p, hsa-miR-6783-5p, hsa-miR-6784-3p, hsa-miR-6785-5p, hsa-miR-6787-3p, hsa-miR-6788-3p, hsa-miR-6788-5p, hsa-miR-6790-3p, hsa-miR-6791-3p, hsa-miR-6791-5p, hsa-miR-6792-5p, hsa-miR-6793-3p, hsa-miR-6793-5p, hsa-miR-6794-3p, hsa-miR-6794-5p, hsa-miR-6795-5p, hsa-miR-6796-5p, hsa-miR-6797-3p, hsa-miR-6797-5p, hsa-miR-6798-3p, hsa-miR-6798-5p, hsa-miR-6799-3p, hsa-miR-6799-5p, hsa-miR-6800-3p, hsa-miR-6800-5p,
hsa-miR-6801-3p, hsa-miR-6803-5p, hsa-miR-6804-5p, hsa-miR-6805-3p, hsa-miR-6806-5p, hsa-miR-6807-5p, hsa-miR-6808-5p, hsa-miR-6809-3p, hsa-miR-6809-5p, hsa-miR-6810-3p, hsa-miR-6810-5p, hsa-miR-6811-3p, hsa-miR-6811-5p, hsa-miR-6812-3p, hsa-miR-6812-5p, hsa-miR-6814-5p, hsa-miR-6815-5p, hsa-miR-6817-3p, hsa-miR-6817-5p, hsa-miR-6818-3p, hsa-miR-6819-3p, hsa-miR-6819-5p, hsa-miR-6820-3p, hsa-miR-6820-5p, hsa-miR-6821-3p,
hsa-miR-6822-3p, hsa-miR-6822-5p, hsa-miR-6823-3p, hsa-miR-6824-3p, hsa-miR-6824-5p, hsa-miR-6825-5p, hsa-miR-6826-3p, hsa-miR-6826-5p, hsa-miR-6827-5p, hsa-miR-6828-3p, hsa-miR-6829-3p, hsa-miR-6830-3p, hsa-miR-6830-5p, hsa-miR-6831-3p, hsa-miR-6831-5p, hsa-miR-6832-3p, hsa-miR-6832-5p, hsa-miR-6833-3p, hsa-miR-6834-3p, hsa-miR-6834-5p, hsa-miR-6835-3p, hsa-miR-6835-5p, hsa-miR-6836-3p, hsa-miR-6836-5p, hsa-miR-6837-3p,
hsa-miR-6837-5p, hsa-miR-6838-5p, hsa-miR-6840-3p, hsa-miR-6841-3p, hsa-miR-6842-3p, hsa-miR-6842-5p, hsa-miR-6843-3p, hsa-miR-6844, hsa-miR-6845-3p, hsa-miR-6845-5p, hsa-miR-6847-3p, hsa-miR-6848-3p, hsa-miR-6849-3p, hsa-miR-6851-3p, hsa-miR-6851-5p, hsa-miR-6852-5p, hsa-miR-6853-3p, hsa-miR-6854-3p, hsa-miR-6855-5p, hsa-miR-6856-3p, hsa-miR-6856-5p, hsa-miR-6857-3p, hsa-miR-6857-5p, hsa-miR-6858-3p, hsa-miR-6858-5p,
hsa-miR-6859-5p, hsa-miR-6860, hsa-miR-6862-3p, hsa-miR-6863, hsa-miR-6864-3p, hsa-miR-6865-5p, hsa-miR-6866-3p, hsa-miR-6867-3p, hsa-miR-6868-3p, hsa-miR-6868-5p, hsa-miR-6869-5p, hsa-miR-6870-3p, hsa-miR-6870-5p, hsa-miR-6871-5p, hsa-miR-6872-3p, hsa-miR-6873-3p, hsa-miR-6873-5p, hsa-miR-6875-3p, hsa-miR-6876-3p, hsa-miR-6876-5p, hsa-miR-6877-3p, hsa-miR-6877-5p, hsa-miR-6878-3p, hsa-miR-6878-5p, hsa-miR-6879-5p,
hsa-miR-6880-5p, hsa-miR-6881-3p, hsa-miR-6882-3p, hsa-miR-6882-5p, hsa-miR-6883-3p, hsa-miR-6883-5p, hsa-miR-6884-5p, hsa-miR-6885-3p, hsa-miR-6886-3p, hsa-miR-6887-5p, hsa-miR-6888-3p, hsa-miR-6888-5p, hsa-miR-6889-3p, hsa-miR-6889-5p, hsa-miR-6890-3p, hsa-miR-6891-5p, hsa-miR-6892-3p, hsa-miR-6893-3p, hsa-miR-6893-5p, hsa-miR-6894-3p, hsa-miR-6894-5p, hsa-miR-6895-3p, hsa-miR-6895-5p, hsa-miR-7-1-3p, hsa-miR-7-2-3p,
hsa-miR-7-5p, hsa-miR-708-3p, hsa-miR-708-5p, hsa-miR-7106-5p, hsa-miR-7108-5p, hsa-miR-7109-3p, hsa-miR-7109-5p, hsa-miR-711, hsa-miR-7110-3p, hsa-miR-7110-5p, hsa-miR-7111-3p, hsa-miR-7111-5p, hsa-miR-7112-5p, hsa-miR-7113-3p, hsa-miR-7113-5p, hsa-miR-7114-3p, hsa-miR-7151-3p, hsa-miR-7153-5p, hsa-miR-7154-3p, hsa-miR-7155-5p, hsa-miR-7156-3p, hsa-miR-7157-3p, hsa-miR-7157-5p, hsa-miR-7158-3p, hsa-miR-7159-3p,
hsa-miR-7160-3p, hsa-miR-7160-5p, hsa-miR-7161-5p, hsa-miR-7162-3p, hsa-miR-7162-5p, hsa-miR-744-3p, hsa-miR-744-5p, hsa-miR-7515, hsa-miR-758-3p, hsa-miR-758-5p, hsa-miR-759, hsa-miR-760, hsa-miR-761, hsa-miR-764, hsa-miR-765, hsa-miR-766-3p, hsa-miR-766-5p, hsa-miR-767-5p, hsa-miR-769-3p, hsa-miR-769-5p, hsa-miR-7703, hsa-miR-7704, hsa-miR-7843-3p, hsa-miR-7843-5p, hsa-miR-7846-3p,
hsa-miR-7849-3p, hsa-miR-7850-5p, hsa-miR-7851-3p, hsa-miR-7852-3p, hsa-miR-7853-5p, hsa-miR-7854-3p, hsa-miR-7856-5p, hsa-miR-7973, hsa-miR-7977, hsa-miR-802, hsa-miR-8052, hsa-miR-8053, hsa-miR-8054, hsa-miR-8055, hsa-miR-8057, hsa-miR-8061, hsa-miR-8062, hsa-miR-8063, hsa-miR-8064, hsa-miR-8065, hsa-miR-8067, hsa-miR-8068, hsa-miR-8069, hsa-miR-8070, hsa-miR-8071,
hsa-miR-8072, hsa-miR-8073, hsa-miR-8075, hsa-miR-8076, hsa-miR-8077, hsa-miR-8079, hsa-miR-8080, hsa-miR-8081, hsa-miR-8082, hsa-miR-8083, hsa-miR-8084, hsa-miR-8085, hsa-miR-8087, hsa-miR-8088, hsa-miR-8089, hsa-miR-8485, hsa-miR-873-5p, hsa-miR-874-3p, hsa-miR-875-3p, hsa-miR-875-5p, hsa-miR-877-3p, hsa-miR-877-5p, hsa-miR-885-3p, hsa-miR-885-5p, hsa-miR-887-5p,
hsa-miR-888-3p, hsa-miR-888-5p, hsa-miR-889-3p, hsa-miR-889-5p, hsa-miR-890, hsa-miR-891a-3p, hsa-miR-891b, hsa-miR-892a, hsa-miR-892b, hsa-miR-892c-3p, hsa-miR-892c-5p, hsa-miR-9-5p, hsa-miR-920, hsa-miR-921, hsa-miR-922, hsa-miR-92a-1-5p, hsa-miR-92a-2-5p, hsa-miR-92a-3p, hsa-miR-92b-3p, hsa-miR-92b-5p, hsa-miR-93-3p, hsa-miR-93-5p, hsa-miR-935, hsa-miR-937-5p, hsa-miR-938,
hsa-miR-939-3p, hsa-miR-939-5p, hsa-miR-940, hsa-miR-941, hsa-miR-942-3p, hsa-miR-942-5p, hsa-miR-944, hsa-miR-95-3p, hsa-miR-95-5p, hsa-miR-9500, hsa-miR-96-3p, hsa-miR-96-5p, hsa-miR-98-3p, hsa-miR-98-5p, hsa-miR-99a-5p, hsa-miR-99b-3p, hsa-miR-99b-5p
